CD4 T cells, Colon
Mus musculus, singleCellBase

Papers: T Cell Receptor Is Required for Differentiation, but Not Maintenance, of Intestinal CD4 Intraepithelial Lymphocytes
Tissue: Colon

Markers, PMID 33022229 (1):
Cd4
